# combined immunodeficiency and megaloblastic anemia with or without hyperhomocysteinemia

Organism: Danio rerio
Source: Alliance of Genome Resources disease annotations
Evidence codes: IEA electronic annotation

A vitamin metabolic disorder characterized by combined immunodeficiency, megaloblastic anemia, and variable additional phenotypes including hyperhomocysteinemia, hemolytic uremic syndrome, macrocytosis, epilepsy, hearing loss, retinopathy, mildly impaired intellectual development, lymphopenia involving all subsets, and low T-cell receptor excision circles that has material basis in compound heterozygous mutation in the MTHFD1 gene on chromosome 14q23.

Associated genes (2):
- mthfd1b (methylenetetrahydrofolate dehydrogenase (NADP+ dependent) 1b): implicated via orthology, IEA based on MTHFD1 (Hsa)
- mthfd1a (methylenetetrahydrofolate dehydrogenase (NADP+ dependent) 1a, methenyltetrahydrofolate cyclohydrolase, formyltetrahydrofolate synthetase): implicated via orthology, IEA based on MTHFD1 (Hsa)

Identifier: DOID:0070742
Synonyms: CIMAH; methylenetetrahydrofolate dehydrogenase 1 deficiency; MTHFD1 deficiency
Parent terms: is a vitamin metabolic disorder; is a autosomal recessive disease; is a combined immunodeficiency; is a megaloblastic anemia
